# protein localization to nucleus

Organism: Gallus gallus
Source: Gene Ontology annotations
Aspect: biological process
Evidence codes: IBA biological aspect of ancestor; IEA electronic annotation

A process in which a protein transports or maintains the localization of another protein to the nucleus.

Genes annotated directly (3):
- TOR1B (torsin family 1 member B): involved in, IBA
- LOC417192: involved in, IBA
- TOR1A (torsin family 1 member A): involved in, IBA; IEA

Genes annotated directly: involved in, IEA (15):
- TOPORS (TOP1 binding arginine/serine rich protein)
- BRAT1 (BRCA1 associated ATM activator 1)
- SIX5 (SIX homeobox 5)
- PIKFYVE (phosphoinositide kinase, FYVE-type zinc finger containing)
- RAP1GDS1 (Rap1 GTPase-GDP dissociation stimulator 1)
- NUAK2 (NUAK family kinase 2)
- XPA (XPA, DNA damage recognition and repair factor)
- COL1A1 (collagen type I alpha 1 chain)
- CALR (calreticulin)
- MDM2 (MDM2 proto-oncogene)
- SRSF1 (serine and arginine rich splicing factor 1)
- PAF1 (PAF1 homolog, Paf1/RNA polymerase II complex component)
- MSX1 (msh homeobox 1)
- DVL1 (dishevelled segment polarity protein 1)
- YWHAE (tyrosine 3-monooxygenase/tryptophan 5-monooxygenase activation protein epsilon)

Further genes annotated to more specific terms (86):
NUP35, DIEXF, TPR, PHB2, NUP98, PINX1, BARD1, NOC4L, KPNA3, KPNA2, LMNA, NUP107, PGR, IPO11, TOR1AIP2, KPNA6, LMNAL, TNPO1, EIF4ENIF1, HIKESHI, RAN, ATF2, KPNA4, G2E3, SUPT7L,
STK4, RANGAP1, TAF8, NOP14, NUP155, NUP62CL, SNUPN, IPO8, IPO5, SUN1, LOC776067, IPO4, HEATR3, BBS4, NUP214, KPNB1, IPO9, SUN2, NOL8, FAM53A, PRICKLE1, HNRNPU, TAF3, PARK7, IPO7,
NUP88, NUP133, E2F3, STAT3, ARL2BP, PTTG1IP2, NUP153, KPNA7, KPNA1, IPO13, FAM76B, NUP50, NOTCH1, LMNB1, RRS1, NUP188, SPRN, RPF2, APPL2, TNPO3, RRP7A, NUTF2, AKIRIN2, HEATR1, GLTSCR2,
POM121C, TERT, PTTG1IP, NUP85, KPNA5, NUP93, NUP160, FAM53B, LMNB2, GPN1, SQSTM1

Identifier: GO:0034504
Synonyms: protein localisation to nucleus; protein localization in cell nucleus; protein localization in nucleus
Parent terms: is a protein localization to organelle
Child terms with annotated genes: protein import into nucleus (57); maintenance of protein location in nucleus (14); protein localization to nuclear envelope (6); protein localization to nucleolus (11); protein localization to condensed nuclear chromosome (1); protein localization to nucleoplasm (1)
